microRNA set: RANKL/RANK (Receptor activator of NFKB (ligand)) Signaling Pathway
Species: Homo sapiens
Database: miEAA, miRPathDB WikiPathways mature

microRNAs (49):
hsa-miR-101-3p, hsa-miR-1178-5p, hsa-miR-125a-5p, hsa-miR-126-3p, hsa-miR-133b, hsa-miR-135a-5p, hsa-miR-138-5p, hsa-miR-139-5p, hsa-miR-143-3p, hsa-miR-146a-5p, hsa-miR-146b-5p, hsa-miR-155-5p, hsa-miR-181a-5p, hsa-miR-181b-5p, hsa-miR-184, hsa-miR-196b-5p, hsa-miR-199a-3p, hsa-miR-200b-3p, hsa-miR-203a-3p, hsa-miR-224-5p, hsa-miR-23b-3p, hsa-miR-29a-3p, hsa-miR-29b-3p, hsa-miR-29c-3p, hsa-miR-3178,
hsa-miR-34a-5p, hsa-miR-378a-3p, hsa-miR-3914, hsa-miR-451a, hsa-miR-4643, hsa-miR-4711-3p, hsa-miR-4720-3p, hsa-miR-4774-3p, hsa-miR-487a-3p, hsa-miR-494-3p, hsa-miR-496, hsa-miR-532-5p, hsa-miR-550a-3p, hsa-miR-625-3p, hsa-miR-668-3p, hsa-miR-6846-3p, hsa-miR-6853-5p, hsa-miR-6859-3p, hsa-miR-6883-3p, hsa-miR-708-5p, hsa-miR-7973, hsa-miR-892b, hsa-miR-9-3p, hsa-miR-98-5p
